Organism: Homo sapiens
Source: Harmonizome dataset DISEASES Text-mining Gene-Disease Association Evidence Scores
Set type: disease
Association: gene-disease associations from automated text-mining of biomedical literature
Measurement: association by text-mining

Genes (58):
CELA1 CELA3B PNLIP CLPS CCK SST SAR1B TMPRSS15 MLN CBLIF INS PPY PRSS1 CEL NTS SBDS COX4I2 MTTP APOB LCT ALB GCG PYY CFTR ATP8B1
FAT4 SLC10A2 ALPG ALPP ALPL GAST ATP4A ATP12A RAB25 DHRS9 CD79A AQP8 MGAM PTH AATF IGF1 ANGPTL3 COX4I1 CPA6 SPINK1 VIP GIP TCN1 USF2 NEUROG3
CALCA CDH3 AQP5 RER1 APOC2 PHYH CPB1 GPX3

Set: steatorrhea
